normal alkaline phosphatase activity
Schizosaccharomyces pombe, PomBase single-locus phenotype annotations

A molecular function phenotype in which the observed rate of alkaline phosphatase activity is normal (i.e. indistinguishable from wild type).

Identifier: FYPO:0007047
Parent terms: is a normal catalytic activity
Child terms with annotated genes: normal alkaline phosphatase activity during stress response to zinc ion (2)

Genes whose perturbation gives this phenotype (1):
- zhf1 (ER zinc importer, CDF family, Zhf1): zhf1delta (deletion, Enzyme assay data) PMID:31239353

Further genes annotated to more specific terms (2):
cis4 zrg17
